# cysteine synthase activity (GO:0004124)

Organism: Caenorhabditis elegans
Source: WormEnrichr library GO Molecular Function AutoRIF Predicted zscore
Set type: genes predicted for the term from their co-expression with genes already linked to it

Genes (200):
acdh-8, acs-10, acs-6, agxt-1, alg-3, alg-4, ant-1.3, ant-1.4, B0205.10, B0207.1, B0379.7, B0393.4, B0524.2, basl-1, BE10.1, best-6, bgnt-1.6, btb-2, C02B10.6, C06A1.3, C06A8.6, C09B9.7, C14A4.13, C14A4.8, C16C8.18,
C17H12.5, C18E9.8, C27B7.6, C27D8.2, C31H1.1, C33H5.16, C34D4.2, C34F11.1, C35A5.4, C36H8.1, C43E11.5, C44B9.2, C47A4.3, C49C8.1, C50E10.2, C50F2.5, C55B7.10, C55C3.4, clec-119, cnb-1, cpb-2, D2045.5, decr-1.2, decr-1.3, dhhc-13,
dhs-9, F01D5.8, F07D3.3, F07F6.1, F09C12.8, F10G8.1, F13A7.1, F13A7.7, F17C8.7, F23B12.1, F28E10.4, F32B4.2, F32B5.1, F32B6.4, F32H2.7, F36A2.14, F36H1.3, F36H12.10, F36H12.14, F36H12.9, F37A8.2, F40G12.10, F42G4.6, F44D12.11, F44D12.8,
F44G3.7, F47B3.1, F47B3.6, F53B6.4, F58E6.5, F58G1.3, F59A6.4, fbxa-155, fcmt-1, fer-1, frk-1, gln-2, gln-4, glo-4, gmeb-3, gpd-2, gsp-3, gsp-4, H08M01.1, hecw-1, hpd-1, K01H12.4, K04H4.5, K06A1.2, K07A3.3,
K07F5.8, K09B11.5, K09C6.8, K11C4.1, kel-10, kin-24, kin-26, kin-5, klp-17, M04G7.2, M176.9, M7.7, mpst-4, mpz-3, msp-36, nep-6, nit-1, nsph-3.1, nsph-3.2, pck-3, pei-1, pfk-1.2, R04B5.5, R08A2.2, R08C7.5,
R102.3, R10E9.2, R11E3.1, R11F4.1, R13H9.6, semo-1, smz-2, snf-2, snf-4, spch-1, spe-15, spe-18, spe-26, spe-46, spe-47, spe-54, spe-57, ssp-9, ssq-2, sst-20, sulp-6, T05F1.8, T06C10.3, T15B12.2, T19D12.5,
T25B9.5, T25B9.6, T27A3.5, taap-1, tag-164, tag-191, tsp-18, ttbk-2.1, ttbk-2.2, ttbk-4, ttbk-8.1, ttbk-8.2, ugt-13, W01B6.6, W02B12.12, W03D8.9, W06F12.3, W10C8.5, wago-10, wht-4, wht-5, wht-8, Y116A8C.24, Y116A8C.38, Y119C1B.1,
Y18H1A.15, Y38F2AR.12, Y39B6A.25, Y41C4A.7, Y43C5B.2, Y44A6D.5, Y46G5A.22, Y47D3A.5, Y4C6A.1, Y51H4A.13, Y69E1A.1, Y69E1A.3, Y69E1A.8, Y73F8A.20, Y92H12A.2, ZC412.5, ZC513.3, ZC581.2, ZC581.7, ZK353.4, ZK354.8, ZK418.2, ZK484.7, ZK616.65, ZK849.1
